Organism: Homo sapiens
Source: DSigDB
Evidence: PubChem bioassay activity

Targets (2):
- NFE2L2 (NFE2 like bZIP transcription factor 2): Potency 66.8242 uM
- SMARCA2 (SWI/SNF related BAF chromatin remodeling complex subunit ATPase 2)

Compound: MOLINATE
